# capillary endothelial cell

Organism: Homo sapiens
Source: Harmonizome dataset TISSUES Text-mining Tissue Protein Expression Evidence Scores
Set type: tissue
Association: protein-tissue associations from automated text-mining of biomedical literature
Measurement: association by text-mining

A cell of the capillary endothelium. (BRENDA Tissue and Enzyme Source Ontology, BTO_0004956)

Genes (213):
ABCB1, FGF2, OCLN, F8, GPIHBP1, VEGFA, CLDN5, TFRC, TF, SLC1A5, PLG, ABCG2, FGF1, FN1, SLC22A8, PROK1, VWF, ACE, FLT1, SLC2A1, ALB, LPL, ABCC3, HBA1, HBA2,
THBD, CD36, TNF, SCARB1, ICAM1, THBS1, KDR, CLDN12, TJP1, SLC6A6, LDLR, TAP1, DPM1, AQP1, AQP4, TGFB1, EDNRA, PLA2G2F, ALPP, ALPG, ALPL, SLC38A2, INS, MRPS7, CDH5,
FTH1, FTL, ABCC4, P2RY10, SLCO1C1, ABCC1, KNG1, ANGPT2, PLAU, SCARB2, CAV1, NOS3, DNAH8, SLC23A2, FABP5, MMP2, EDN3, EDN1, SELE, RBP7, HIF1A, GLA, ABCA1, LTF, VCAM1,
B3GALNT1, SOD2, FSTL1, RBP5, GUCY2C, NPR1, CD34, FGFR1, PLAT, COL18A1, SLC5A12, PIH2, MELTF, PDGFB, P2RY2, TRPV4, ESAM, APOE, NR1I2, FRMD3, PROK2, SLC39A1, DLX2, CAMK2D, ICAM2,
SERPINE1, SLC11A2, ANGPT1, EHD3, SLC7A5, RARA, MMP19, MMP9, AZIN1, SLC26A8, SEBOX, PF4, FES, F2, SLC46A1, DMD, TIMP2, TIMP1, IGF1, LAMB2, APOA1, EBP, ACCS, PCNA, KLHL21,
CFP, CD44, LPA, SLC29A2, APLN, NPTN, NDUFC2, LYVE1, APOBEC3A, CLEC4M, ENHO, PGF, ABCC8, NR1I3, PDGFRB, ESRP1, LIPG, NGF, SELP, AQP7, IGFBP7, IL1B, FLT4, ACP3, COL8A1,
DNTT, EPOR, AQP5, CAT, CRIM1, SLC30A2, ELMO1, SLC8A1, CLDN10, PROKR1, CD68, NUTF2, SLC16A7, APOBEC3B, GFAP, SLC26A7, FABP4, VASP, EHD1, ANG, SLC3A2, RPS2, ITGB5, HPSE, AZU1,
HSPA4, TLE4, SLCO1B3, FYN, COL8A2, VEGFC, CMKLR2, PDE2A, SLC7A6, SLC29A1, BACE1, CA4, ODC1, HCFC1, SERPINF1, SLC5A6, TAT, CYBRD1, STRA6, ZNF423, BCAM, VEGFB, CLDN8, ITGAV, RRAS2,
ADAMTS9, PTGIR, APLNR, TP63, CCL2, PPARA, MCM8, EPO, PSMC6, ADAM19, NPPC, NPPA, ACTG1
